GO term: atrioventricular canal development
Species: Sus scrofa
Database: Gene Ontology annotations
Description: The progression of the atrioventricular canal over time, from its formation to the mature structure. The atrioventricular canal is the part of the heart connecting the atrium to the cardiac ventricle.
Identifier: GO:0036302
Parent terms: is a animal gross anatomical part developmental process; part of heart development
Child terms with annotated genes: atrioventricular canal morphogenesis (2)
Aspect: biological process
Evidence codes: IEA electronic annotation

Genes annotated directly: involved in, IEA (5):
- SMAD4 (SMAD family member 4)
- PTPN11 (protein tyrosine phosphatase non-receptor type 11)
- HAS2 (hyaluronan synthase 2)
- TBX20 (T-box transcription factor 20)
- GATA4 (GATA binding protein 4)

Further genes annotated to more specific terms (2):
BMP2, ENG
